# common truncal valve

Organism: Mus musculus
Source: Mouse Genome Informatics, Mammalian Phenotype annotations of single-gene genotypes

a single outflow tract valve that opens into the truncus arteriosus that is frequently present in cases of truncus arteriosus septation defects

Genes whose perturbation gives this phenotype (7):
- Brd2 (bromodomain containing 2): Brd2<em1(IMPC)Wtsi>/Brd2<em1(IMPC)Wtsi>
- Dhx35 (DEAH-box helicase 35): Dhx35<tm1b(EUCOMM)Wtsi>/Dhx35<tm1b(EUCOMM)Wtsi>
- Pax3 (paired box 3): Pax3<Sp-1H>/Pax3<Sp-1H> PMID:2619088
- Sema3c (sema domain, immunoglobulin domain (Ig), short basic domain, secreted, (semaphorin) 3C): Sema3c<tm1.1Jra>/Sema3c<tm1.1Jra> PMID:11688556
- Ssr2 (signal sequence receptor, beta): Ssr2<tm1b(EUCOMM)Wtsi>/Ssr2<tm1b(EUCOMM)Wtsi>
- Tcf7l2 (transcription factor 7 like 2, T cell specific, HMG box): Tcf7l2<tm1a(EUCOMM)Wtsi>/Tcf7l2<tm1a(EUCOMM)Wtsi>
- Vangl2 (VANGL planar cell polarity 2): Vangl2<Lp>/Vangl2<Lp> PMID:11440971

Identifier: MP:0010589
Parent terms: is a abnormal heart valve morphology; is a abnormal truncus arteriosus septation
